# TYKNU_OVARY

Organism: Homo sapiens
Source: Harmonizome dataset CCLE Cell Line Proteomics
Set type: cell line
Association: gene-cell line associations by differential expression of genes across cell lines
Measurement: protein expression by mass spectrometry

High-Grade Serous Ovarian Cancer cell line (Cancer Cell Line Encyclopedia)

Genes (326):
COL6A1, DNAJC21, SUPT20H, ZBTB48, POLR3H, GTF2A2, HGSNAT, SPRR1B, CYLD, IRS2, PEX2, IL18, FGGY, KDM2B, B2M, DAXX, GNG2, NPTN, ANKRD22, PATJ, SELENOO, RIPK4, CARHSP1, CCNY, STK17B,
PLIN4, EIF2AK3, ZCRB1, DOT1L, SLC7A2, SCIN, MST1R, TXNRD3, MED19, KRT84, PPM1A, ZNF740, RTL8C, BNIP3, LRRC57, GGA3, PLCD3, MINPP1, SPECC1, ZC3H6, HNRNPR, PLD2, EPM2AIP1, RAVER2, SAPCD2,
NDUFB1, PPP2R5B, FOXRED1, NCOA3, TRIP12, TRIM16, CALCOCO2, KIF4A, ZNF629, UBA2, UGCG, TMBIM1, TLE4, DHRSX, TIMM44, CDC73, RNF167, MCTP2, TXNDC15, UBAP1, CORO1B, MFSD11, SUMF2, RPL18A, PCOLCE,
TJP1, GMPS, MITF, OLA1, KIF22, PUF60, LAMA1, SNX19, LDHD, EDEM1, ESPL1, GFPT1, KDM5B, FAM120A, MICAL2, CDH2, FAM133B, CWF19L2, DDX60L, PSMD7, ANKRD46, CAPRIN1, PPIG, DDX5, C12orf57,
TBC1D8B, KLC1, MSI1, MAP2, HSD17B2, UTP4, ATPAF2, PIK3R2, CIC, WDR12, PADI3, FER1L4, PSME3, TANGO2, RFC4, TOP2A, MTHFS, RSU1, RBM28, JPH1, APBB2, ADGRG6, KLHL20, CEP43, PRXL2A,
ADGRE5, IFT52, SLAIN2, CPS1, VPS13C, ST6GAL1, ARNT, PRR14L, VCPIP1, RPL28, SARAF, ALDH3A1, PCGF2, SLC6A8, BRI3BP, SUGP2, CIB1, CAMKK1, ZDHHC5, RRBP1, PPP5C, LDAH, CEP152, PPP3R2, CLK2,
MXRA7, BHMT, TAOK1, TSLIG3B, PMM1, TIMP1, SSR1, CHMP1A, DNAAF2, AFG3L2, TCF7L2, PRKAR2B, POLR1A, AHSG, MTFR1L, TTC38, GALE, FIG4, ZCCHC3, POLR1H, TGS1, PRPS1, VPS37A, AGTRAP, RNF13,
ZNF143, CXCR4, RAB7A, PNPO, BRD1, RAP2C, GLUD2, EIF3I, DYNLT3, M6PR, BLZF1, ARL13B, SLC2A8, MVB12B, CCT6A, CREB3L2, ESYT1, WEE1, KANK1, BCAS2, NELFE, FBXO28, LRP4, CARNMT1, IFT20,
ARMC9, ARSA, ATRX, ENGASE, PLXDC2, TFAP4, C3orf38, STAMBP, ATP1B3, P4HA2, RFXAP, PSME2, GTF2IRD1, ERCC5, POLR3D, MYDGF, ZC3H15, DNM2, ZFTRAF1, VBP1, HEXA, COPS6, PIH1D1, EIF3C, GSKIP,
HTATSF1, CARD10, MARK3, FBXL6, LUZP1, APOBEC3B, TNRC6A, LRP1, SLC29A2, BMP1, KRT82, NKIRAS2, STMN3, WDR6, PUS7L, FBXW7, RHOD, ENPP4, PDK2, CCDC47, CCDC102A, SERPINF1, ULK3, PRDX4, MBL2,
EDEM2, ATP5F1C, RGPD5, CYFIP2, NEK6, ITFG2, ARHGEF18, EPHX2, HERPUD1, TBCEL, CYP4F12, INPP5D, PPIB, PHLDA2, MSH2, TXLNA, PPFIBP2, RPS7, EDEM3, SOX10, PML, MUL1, GRWD1, PURA, PQBP1,
KCTD18, EPS8, BAG5, VPS26A, ZFYVE21, FBXO22, HACL1, COA7, ILKAP, YJU2, PUM2, USP39, TMEM98, OARD1, DSE, SMARCC1, NUBP2, EIF3E, KAT8, NCOA6, ABCC10, ATAT1, PBXIP1, REXO1, RNGTT,
CLASP1, PPP1R13L, DARS2, BCL11B, INA, VRK2, NOCT, COX5B, TSC2, SLC25A29, PRDM2, INSL3, LAMA3, RAB39B, ARSB, TFRC, DDX3Y, UBE2K, PRDX5, DAZAP2, EIF3K, NFKB2, CARMIL1, PHRF1, KHSRP,
DNAJB14

Link: https://depmap.org/portal/cell_line/TYKNU_OVARY
